Organism: Homo sapiens
Source: miEAA, miRPathDB GO Biological process mature

microRNAs (4):
hsa-miR-133b, hsa-miR-199a-5p, hsa-miR-4520-2-3p, hsa-miR-4520-3p

microRNA set: positive regulation of muscle contraction
